Organism: Homo sapiens
Source: ChEA3 tissue library, breast
Content: genes co-expressed with the factor in samples of this tissue

Co-expressed genes (300):
CMTM7, SLPI, ANAPC11, SELENOH, CTU1, UQCC5, TMEM238, CHCHD1, TBCA, TIMM8B, CENPW, TMEM51, NOXO1, LSMEM2, RPLP1, C1orf35, PGP, PIN4, WFDC2, FAHD2A, SPINK7, TMA7, PHLDA2, COX5B, SMPX,
TMEM258, TMEM223, RPL37A, ANKRD9, METAP2, FMC1, WBP4, RNASEH2C, GCHFR, CWC15, NACA4P, TOMM7, DEFB1, GMDS, TTF1, RPL36A, GTF2IRD1P1, UQCR11, CHRNE, SNRPF, SNX21, EIF2S2, SOSTDC1, BBLN, CATSPERH,
FAM133DP, CCDC25, UQCC3, TXNL4A, ATP6V1C2, UBE2J2, LENG1, PTGDR2, SNRPB2, FGFBP3, RPL27A, AC104451.2, TMEM53, MRPL14, ING2, NANOS1, CETN3, UQCC2, SNRPG, CLDN22, PEBP1, NICOL1, ATP5MG, RPL34, AP4M1,
RTF1, CISD1, EFNA5, FOXI1, LRRC75A, DNAJC30, UQCRQ, MXD3, PTRHD1, RPS19, NEURL3, SNRNP27, URAHP, FDX2, ORAI1, MRPS12, SYF2, DND1, PTCD1, JTB, TTC19, PSMA7, SNORC, RP11-542C16.2, TAF10,
ZNF428, RPL31, EIF5B, C15orf61, IRF2BPL, PTN, BBOX1, GATC, GADD45GIP1, NDUFA2, EME1, MMAB, MAFF, TRMT112, POLR2E, ZNF579, CBX3, TMEM213, IGFL1, CFTR, POLR3GL, ACTBL2, ALKBH7, C1orf56, GABARAP,
DLEC1, ATP5MJ, IL34, RPUSD2, TTC1, EIF5AL1, STK16, NUDT17, HMGB1P21, RPTN, PROM1, MMACHC, HADH, SNRPD1, GSTA1, RP11-65B7.2, MRGBP, TMEM120A, DDTL, ARL4A, CA3, RNASEK-C17orf49, MMP24, THAP3, FRG1,
MESD, ABT1, NEUROD1, GPANK1, MCMDC2, UQCR10, NCMAP, HMGN1P8, DMAC1, PLAAT3, CDC42EP5, RPS26, PI3, CCL28, LCMT2, COPS9, NDUFAF8, IL18BP, KLK6, ECI1, TSEN34, HMGB1P3, CCDC34, FAM133A, ATP6V1E2,
NUDCD2, STOML2, ELOB, MRPL11, MEA1, NSUN5P2, ATP6V1B1, GLTP, CRABP1, RP11-290O12.1, AK1, SLC34A2, CNNM2, RP11-324H7.1, C8orf82, B3GNT4, PRICKLE4, SPOUT1, CIRSR, ARL4C, RCCD1, BEX5, KLK8, DOC2A, HDDC3,
CHCHD10, TIMM29, MIA, RP11-810D13.1, ANKRD20A1, OCIAD2, MGP, RPL36AL, RPS27A, RP11-354K4.1, PRMT2, CNMD, DARS1, RPP25, IL1RAPL1, CBR3, MRPL57, LRRC69, KLK10, RPS27L, RPL38, BRD7, RSPH9, RPS28, MRPS31,
ARG2, NUPR2, METRN, CWF19L2, CAPN12, FRG1BP, NDUFS5, CLDN7, P2RX5-TAX1BP3, LARP7, ADCYAP1, VDAC1P8, STIMATE-MUSTN1, CENPS, PAFAH1B2, SS18L2, CASKIN1, AC133965.1, TMEM11, RDH11, MRPS17, KLK7, ZNF502, NOL7, TIMM13,
KNOP1, RTRAF, SOX11, KRT23, COX7C, RAB13, PWP1, NENF, CORT, SRP14, PCDH8, RP11-484L7.1, MCAT, PPIG, MRPL52, PAEP, RP11-560B16.5, DUT, VWA1, SLC4A1, ZC3H15, MALSU1, NSA2, TBC1D7, AP2S1,
EMG1, HES4, MPC1, GCC1, XAGE1B, RHOQP1, SORBS2, TCEAL9, LOXL4, ANKRD20A4P, HS3ST1, UQCRB, HABP4, JAGN1, RPA3, RP11-163E9.1, CHMP3, PLD4, SMAGP, SCAND1, GOLGA6L10, PSMC1, TMPRSS11E, MRPL53, MVK

Transcription factor: MESP1 (mesoderm posterior bHLH transcription factor 1)
